Organism: Xenopus tropicalis
Source: Gene Ontology annotations
Aspect: biological process
Evidence codes: IBA biological aspect of ancestor

Genes annotated directly (1):
- maff (v-maf avian musculoaponeurotic fibrosarcoma oncogene homolog F): involved in, IBA

Further genes annotated to more specific terms (6):
- extl3 (exostosin like glycosyltransferase 3)
- errfi1 (ERBB receptor feedback inhibitor 1)
- ovol2 (ovo like zinc finger 2)
- ovol3 (ovo-like zinc finger 3)
- tnk2 (tyrosine kinase, non-receptor, 2)
- pou5f3.2 (POU class 5 homeobox 3, gene 2)

GO term: regulation of epidermal cell differentiation
Any process that modulates the frequency, rate or extent of epidermal cell differentiation.
Identifier: GO:0045604
Parent terms: is a regulation of epithelial cell differentiation; is a regulation of epidermis development
Regulates: regulates epidermal cell differentiation
Child terms with annotated genes: negative regulation of epidermal cell differentiation (2); regulation of keratinocyte differentiation (5)
